GO term: platelet-derived growth factor receptor signaling pathway
Species: Xenopus laevis
Database: Gene Ontology annotations
Description: The series of molecular signals initiated by a ligand binding to a platelet-derived growth factor receptor on the surface of a target cell, and ending with the regulation of a downstream cellular process, e.g. transcription.
Identifier: GO:0048008
Synonyms: PDGF receptor signaling pathway; PDGF receptor signalling pathway; PDGFR signaling pathway
Parent terms: is a cell surface receptor protein tyrosine kinase signaling pathway
Aspect: biological process
Evidence codes: IEA electronic annotation

Genes annotated directly (3):
- pdgfra.L (platelet derived growth factor receptor alpha L homeolog): acts upstream of or within, IEA
- abl1.S (ABL proto-oncogene 1, non-receptor tyrosine kinase S homeolog): acts upstream of or within, IEA
- pdgfra.S (platelet derived growth factor receptor alpha S homeolog): acts upstream of or within, IEA
